ethanolamine kinase activity
Xenopus laevis, Gene Ontology annotations

Catalysis of the reaction: ATP + ethanolamine = ADP + 2 H+ + phosphoethanolamine.

Identifier: GO:0004305
Parent terms: is a kinase activity; is a phosphotransferase activity, alcohol group as acceptor
Aspect: molecular function
Evidence codes: IEA electronic annotation

Genes annotated directly: enables, IEA (5):
- etnk1.L (ethanolamine kinase 1 L homeolog)
- etnk1.S (ethanolamine kinase 1 S homeolog)
- chka.L (choline kinase alpha L homeolog)
- chkb.S (choline kinase beta S homeolog)
- chkb.L (choline kinase beta L homeolog)
